Compound: gentisic acid
Species: Homo sapiens
Database: DrugCentral

Targets (7):
- ALOX5 (arachidonate 5-lipoxygenase): pIC50 4.12; enzyme
- CA1 (carbonic anhydrase 1): pKi 5.38; enzyme
- CA12 (carbonic anhydrase 12): pKi 5.14; enzyme
- CA14 (carbonic anhydrase 14): pKi 4.17; enzyme
- CA2 (carbonic anhydrase 2): pKi 5.39; enzyme
- CA7 (carbonic anhydrase 7): pKi 4.17; enzyme
- CA9 (carbonic anhydrase 9): pKi 5.18; enzyme
